# Spermatogonium, Testis

Organism: Homo sapiens
Source: CellMarker 2.0
Tissue: Testis
Condition: normal

Marker genes (7):
- ITGB1 (integrin subunit beta 1): experiment (PMID 23758503)
- KIT (KIT proto-oncogene, receptor tyrosine kinase): single-cell sequencing (PMID 28985528)
- NR6A1 (nuclear receptor subfamily 6 group A member 1): single-cell sequencing (PMID 28985528)
- SOHLH2 (spermatogenesis and oogenesis specific basic helix-loop-helix 2): single-cell sequencing (PMID 28985528)
- SSX3 (SSX family member 3): single-cell sequencing (PMID 28985528)
- SYCE3 (synaptonemal complex central element protein 3): single-cell sequencing (PMID 28985528)
- SYCP3 (synaptonemal complex protein 3): single-cell sequencing (PMID 28985528)

Cell Ontology: CL:0000020
Papers: Expression of stem cell markers: OCT4, KIT, ITGA6, and ITGB1 in the male germinal epithelium. Systems biology in reproductive medicine 2013 (PMID 23758503) | Chromatin and Single-Cell RNA-Seq Profiling Reveal Dynamic Signaling and Metabolic Transitions during Human Spermatogonial Stem Cell Development. Cell stem cell 2017 (PMID 28985528)
